# DNA geometric change

Organism: Homo sapiens
Source: miEAA, miRPathDB GO Biological process mature

microRNAs (8):
- hsa-miR-1296-5p
- hsa-miR-18a-3p
- hsa-miR-192-5p
- hsa-miR-193b-3p
- hsa-miR-324-3p
- hsa-miR-615-3p
- hsa-miR-625-3p
- hsa-miR-92a-1-5p
